Phenotype: Progressive leukoencephalopathy
Species: Homo sapiens
Database: Human Phenotype Ontology gene annotations
Description: Leukoencephalopathy that gets more severe with time.
Identifier: HP:0006980
Synonyms: Leukoencephalopathy, progressive
Parent terms: is a Leukoencephalopathy

Genes with this phenotype in their diseases (5):
- AARS2 (alanyl-tRNA synthetase 2, mitochondrial): leukoencephalopathy, progressive, with ovarian failure (OMIM:615889)
- COA8 (cytochrome c oxidase assembly factor 8): Non-progressive predominantly posterior cavitating leukoencephalopathy with peripheral neuropathy (ORPHA:436271, very frequent)
- KIF5A (kinesin family member 5A): myoclonus, intractable, neonatal (OMIM:617235, 1/1)
- PLAA (phospholipase A2 activating protein): neurodevelopmental disorder with progressive microcephaly, spasticity, and brain anomalies (OMIM:617527, 9/9)
- SDHA (succinate dehydrogenase complex flavoprotein subunit A): mitochondrial complex II deficiency, nuclear type 1 (OMIM:252011)
